Disease: Pseudohypoaldosteronism type 2C
Species: Homo sapiens
Database: Orphanet rare diseases and associated genes
Identifier: ORPHA:88940
Parent terms: is a Pseudohypoaldosteronism type 2

Associated genes (1):
- WNK1 (WNK lysine deficient protein kinase 1): disease-causing germline mutation(s), PMID:22073419
